Transcription factor: THAP6 (THAP domain containing 6)
Species: Homo sapiens
Database: ChEA3 tissue library, urinary
Content: genes co-expressed with the factor in samples of this tissue

Co-expressed genes (300):
TYW5, AGO3, TM2D1, ASB18, ZNF557, GABPB2, LRIG2, DRC8, TOR1AIP2, MPV17L, PCBD2, ZBTB25, ZBTB8A, RP11-1016B18.1, IZUMO1, AMD1P4, YWHAQP5, DZANK1, FBXO48, ZNF382, C3orf62, DUSP28, ZNF713, PLA2G2C, BCAS4,
MDM4, RPP14, PUS10, CTD-3006G17.2, RP11-44F14.1, ZNF431, AP5S1, NUP210L, ZNF445, VENTXP4, RAD51D, ADGRD2, AP006285.1, AP006285.2, MORN3, CHST12, RP11-229P13.2, ZNF70, MTPAP, ZNF829, ZNF674, DDX50P1, RP11-226E21.4, RP11-820K3.3, RP11-483G21.3,
ZBTB8B, TMEM68, ZNF383, TCEANC, TLCD2, MITD1, AC016712.1, ZNF766, ZNF599, STMND1, LETM2, C9orf85, SPRYD4, SPATA31C1, TCEANC2, TRAPPC2, SPATA21, ART3, ZNF891, TMEM67, PRAM1, SLC35E3, FBXL20, CTD-2245F17.3, CA5A,
PRR27, COX18, P2RX5-TAX1BP3, ZNF619, RP11-386I23.1, RP11-333E13.4, SAR1B, FCAR, FAM227A, CABP4, AL360294.1, MTO1, HINFP, CA6, MTND1P10, SEPTIN14, ZNF7, HEMK1, EIF3EP2, YIPF4, DPH6, RBM28, ZNF639, RP11-286N22.8, FLJ42102,
IDO2, RP5-859M6.1, GFI1B, UQCRHL, AC010287.1, LAT2, ZNF789, LINC02210, TNFRSF9, DRC9, PRR23C, SPP2, PMCHL1, HAMP, CTD-2026D20.3, TSPAN10, PBOV1, CTD-2206N4.4, GMEB1, TRIM72, FAM151B, RP11-77H9.1, TSLIG1, RP11-597G23.1, METTL2B,
CCDC38, IZUMO2, PAAF1, TVP23C, TAF8, CCL16, RP11-444E17.6, NOL9, A1BG, PSPN, RP11-503N18.5, TMEM192, RSPH3, MTND2P12, RPS6KA5, TRIM73, BTBD18, PSMD10P2, RP11-266I3.1, GRM6, PSMG4, TAS2R4, TRMT10B, DNAL1, CCDC158,
EXOSC6, DAPK2, IARS2P1, HAUS3, WDR31, SCAND2P, BEND2, STKLD1, AC111200.2, FAM177A1, AP1M1, CRX, MED28, NRDE2, DNAJC24, RP5-961K14.2, EFCAB11, PAPOLG, AC009967.3, TSLIG3C, RSPH10B2, IL40, FCRL2, PNLIPP1, ZNF483,
LGSN, ZNF620, AC092933.4, RP3-499B10.3, OPA3, CSF2RA, TERB2, PDE12, SLC60A2, PCSK7, NBR2, GK5, AKR1D1, OPRD1, DAND5, DNAJC5B, FAM221A, C1orf167, ETF1P2, AP4S1, RP11-551L14.4, METTL6, FUT2BP, ZNF793, IRGQ,
CYB561A3, ZNF8, RP11-648O15.1, KLHL33, WDR73, FRRS1L, PDILT, AC110926.4, AF111168.1, POLR2J3, AACS, SLC33A1, BRDT, GTF2IP11, RPS6P20, TAS2R3, MAPKAPK5, MYCBPAP, RP11-34P1.1, AC105339.1, MDS2, C2orf81, SLC36A3, HOATZ, ORAI2,
DFFB, ZNF716, SLC5A5, GP6, PTGES3L, CEP19, ATP6V0A2, GNAI3, PSTK, IL12RB1, ZNF230, GATAD1, SH2D3A, RP11-1348G14.1, CTD-2521M24.4, ZNF675, HERC4, ZNF726, ZNF397, ANKLE2, C17orf75, ESCO1, ARL11, RP11-687F6.4, AC005176.2,
COX6B2, MTND4P30, SLC19A4P, ARL5C, DCAF4L1, SETDB2, ARHGAP42P4, SLC25A16, GTF2IRD2, LRRC36, ZNF570, KCNJ14, TBC1D27P, LRRC37A5P, ABCB9, CD160, RP1-217P22.2, ARPIN, NPAP1P3, NLRP12, C5AR2, XRN1, NT5DC3, NEK5, ASZ1,
TMC1, ZNF506, C15orf40, SCAI, HMGB3P21, PEX26, CIROZ, MAP3K19, TRIM59, SSTR2, HMGB1P8, FCF1, MTCO3P21, CEP43, GOSR1, ZNF492, ZNF549, HEATR9, ZNF169, IGHVII-20-3, DRAXIN, KCNK6, GATD1, ARL17B, TSPAN31
